Organism: Caenorhabditis elegans
Source: Gene Ontology annotations
Aspect: biological process
Evidence codes: IBA biological aspect of ancestor; IDA direct assay; IEA electronic annotation; IGI genetic interaction; IMP mutant phenotype

Genes annotated directly (7):
- fut-1 (Alpha-(1,3)-fucosyltransferase fut-1): involved in, IMP PMID:17369288; IGI with fut-6, fut-8 PMID:26002521; IGI with fut-6, fut-8 PMID:26538210; IEA
- fut-3 (Alpha-(1,3)-fucosyltransferase fut-3): involved in, IMP PMID:17369288; IEA
- fut-5 (Alpha-(1,3)-fucosyltransferase fut-5): involved in, IMP PMID:17369288; IEA
- fut-6 (Alpha-(1,3)-fucosyltransferase fut-6): involved in, IMP PMID:17369288; IGI with fut-1, fut-8 PMID:26002521; IGI with fut-1, fut-8 PMID:26538210; IEA
- fut-8 (Alpha-(1,6)-fucosyltransferase): involved in, IGI with fut-1, fut-6 PMID:26002521; IGI with fut-1, fut-6 PMID:26538210; IEA
- galt-1 (Beta-1,4-galactosyltransferase galt-1): involved in, IDA PMID:19858195
- mans-1 (alpha-1,2-Mannosidase): involved in, IEA

Genes annotated directly: involved in, IBA (5):
aagr-3, aagr-4, aman-2, aman-3, ZK1307.8

GO term: N-glycan processing
The conversion of N-linked glycan (N = nitrogen) structures from the initially transferred oligosaccharide to a mature form, by the actions of glycosidases and glycosyltransferases. The early processing steps are conserved and play roles in glycoprotein folding and trafficking.
Identifier: GO:0006491
Synonyms: N-linked glycoprotein maturation
Parent terms: is a glycoprotein biosynthetic process; part of protein N-linked glycosylation
